Organism: Homo sapiens
Source: ChEA3 tissue library, lung
Content: genes co-expressed with the factor in samples of this tissue

Co-expressed genes (300):
SELENOM, SCAMP3, HSPB1P1, TPM3P1, GAPDHP70, BSG, KRTAP1-1, GAPDHP58, ANXA2P2, RP11-29H23.5, CSTF1, MANBAL, UQCR10, GTF2IP23, GAPDHP2, LRPAP1, EEF1A1P6, FKBP1C, AC108479.2, ZBTB49, SNAP23P1, NPM1P21, ING2, RP11-553P9.1, CTA-351J1.1,
GAPDHP63, GAPDHP67, RP5-878I13.1, RP11-577H5.1, SIGIRR, BOLA2B, SDR39U1, EEF1A1P24, GAPDHP68, HSP90AB4P, PEMT, ATG12, RP11-490H24.5, RGS4, RP11-16L9.1, CNN2P12, RP11-25H11.1, SPATC1L, TMEM161A, RIDA, GAPDHP55, SNRPCP9, POTEJ, RAB3A, FGF7,
SNRPGP10, SCT, DPP3, KRTAP2-3, GAPDHP61, GDI2P2, AC016724.6, AC006539.6, AC091633.2, ZNF574, ANXA2P1, HNRNPA1P55, RP4-764D2.1, CPZ, TUBB8P11, MED29, PUSL1, HMGN2P39, RP11-365O16.5, UBE2J2, EEF1A1P17, HSPA8P5, CTC-512J14.1, HSD17B1, IFI27L2,
GOT2P3, RP3-417G15.1, RCN3, BPGM, MRGPRF, HSPBP1, ABHD8, TPT1P2, CXCL6, ANXA2R, RPL15P18, RP11-67P15.1, RP11-118D22.3, FTH1P3, CTD-2062O1.1, ZNF511, LRRC37A5P, POLR2H, RP11-144C9.1, GSTT1, RP11-529H22.1, AC125238.2, PSMG2, GOT2, BATF2,
RPL7P59, RP11-439L8.2, RPL14P1, MTRF1LP2, LGMN, RP11-467H10.1, CTC-563A5.4, UBA3, LHPP, GAPDHP64, NFKBIL1, ENOPH1, TLK1P1, RP11-214N16.2, RP11-343B22.2, TBC1D19, RP11-489M13.3, RP11-305M3.2, ACTG1P20, GTF2H1, PDE6G, RP11-220D10.1, TIMM22, SHISA4, RP11-23F23.3,
BTD, RP11-419M24.5, MTCO1P15, SLX9P1, GAPDHP40, RP11-72H11.1, COMTD1, LRRC14, RP11-895M11.2, DDX6P2, NAGLU, FTH1P10, NPM1P37, RP11-178D12.2, RPSAP27, USP11, RP11-641A6.5, BANP, RP11-665C16.9, STBD1, PRKCSH, RPL12P18, MRPL49, NDUFB4P1, RP11-34H11.6,
RP1-241P17.4, ALG1, RABAC1, RUVBL1, SDHAF1, CDC123, FGF1, BX255923.2, RPS4XP14, PDE6D, SNRNP40, CTC-534B23.1, CWC15, SDF2, TRBV1, FAM86KP, HSPA8P8, CTC-458A3.1, SNAPIN, CCL26, RP11-501C14.9, CYCSP11, NDUFAF7, MFAP4, POLDIP3,
HOXB2, GAPDHP69, RBM42, ATP5PDP1, PPP2R1B, PFDN2, RP11-732A19.1, RPS26P3, RNF121, NDUFS8, SMPD1, BOLA2, ADAM33, CTC-340A15.1, SMIM29, CTD-2013N17.1, ZNF212, PGDP1, MYL12B, MRPS18B, KB-1683C8.1, TCAF1P1, TSFM, CLIC3, HSP90AB3P,
AC009133.22, PNPLA3, PDCD2L, TXNDC12, PDHB, DCXR, SEPHS2P1, RBM8B, RPS2P4, RP3-412A9.15, GAPDHP60, COPS7A, ELOVL1, RP11-864I4.1, TOR1A, PRR13P3, CASTOR2, HGH1, EAF1, XXBAC-BPG248L24.12, RPS15AP12, STT3A, IGSF8, GLYCTK, ERG28,
CCDC184, RP11-1E1.2, PEDS1-UBE2V1, PRPF31, SENP8, NRSN2, AC090958.1, SMUG1, CTD-2207O23.12, CTC-484M2.1, HMGB1P48, RP11-297L17.6, SNAP47, GDF5, CCR12P, ECHS1, ZNF35, NACA2, COMMD5, ZNF32, COMMD3-BMI1, RP11-763B22.11, MRPL4, MED10, SUMO2P1,
RPL4P2, P2RX5, DPAGT1, HNRNPK, RBM17P4, PKMP5, NUDT8, IER2, ZBTB45, RPL5P24, RAET1G, KRTCAP2, MIF, ELOB, RP1-130G2.1, MORF4, TBL2, HNRNPA1P58, GRWD1, EPHA5, SRP72, DDX43, PIP4P1, MRPS18A, TRBV12-4,
TMUB1, NCBP2AS2, RAMACL, SHLD3, DIABLO, C5orf15, F8A3, KRTAP1-5, CTU1, RPL31P33, NDUFC1, RP11-524L6.2, RP11-290L1.4, SLC66A1LP, PSG1, NUTF2P6, RP11-274B18.3, ZNF875, CLPP, RAB7B, RP11-15J10.1, ATG13, ANGPTL2, RP11-598P20.5, BCKDHA

Transcription factor: THAP7 (THAP domain containing 7)
